# STAT5A (signal transducer and activator of transcription 5A)

Organism: Homo sapiens
Source: ChEA3, GTEx co-expression library
Content: the 300 genes whose expression follows the factor's most closely across GTEx samples

Co-expressed genes (300):
CIDEC, PNPLA2, UVRAG, TRARG1, LIPE, MTARC1, PPARG, ADIPOQ, PLIN1, ESYT1, FZD4, DOCK11, LGALS12, ACACB, SYNE3, GPD1, GPBAR1, AGPAT2, ABHD15, SLC19A3, SLC66A1LP, AIFM2, ADIPOQ-AS1, HEBP2, TIMP4,
CIDEA, LVRN, GYG2, LIPE-AS1, MDFIC, LPL, ADH1B, ELMOD3, ZNF792, PRKAR2B, VKORC1L1, LINC02237, LEP, PTEN, PLIN4, FAM89A, CPM, GPR146, AQP7, TNIP1, APOL3, SEMA3G, ELOVL5, PDE3B, RNF125,
RAMP2-AS1, CD300LG, RPLP2, EIF4EBP2, TMEM132C, APOL6, GHR, RETSAT, LINC02202, PFKFB3, KIAA0040, AGTR1, NMB, MYMX, RASA3, RDH5, FASN, TGFBR3, GIMAP6, MAN1A1, INPP5K, STX11, ERICH1, NXNL1, ADRA2A,
ACO1, LRRC8C, GPAM, ADPRH, DRAM2, SLC25A1, JAK1, WRNIP1, G0S2, TNFAIP8, CD36, C19orf12, CAT, SP100, ADGRL4, ERV3-1, ACVR1C, ACSL1, ETS1, FAM241A, AOC3, HOXB-AS1, CD93, FCGR2B, TMEM135,
PML, MRAP, MAN2B1, CD248, PIK3CA, PRRT4, MGST1, BNIP2, CFD, DCUN1D3, FGD5, FOLR2, MYO1C, NADK, FABP4, CDKN2C, IFI16, TFE3, CNOT8, SLC7A6, NRROS, BNIP3L, FLI1, GRK3, MOCS1,
BMP6, CCDC69, CYYR1, DGAT2, LINC01537, FAH, RAP1B, EBF1, RNF135, MAP3K8, F13A1, TNFRSF1A, STAT5B, PRXL2A, ABCA1, MMRN2, RHOA, MEST, GIMAP1, BCAP31, AOC2, MFNG, MS4A4A, ANGPT4, COL4A1,
XRN2, GIMAP4, AGFG1, GALNT15, ICAM2, PGAP4, IL3RA, LYVE1, PIEZO1, LSM6, RRAGC, ANXA6, ECE1, GPX1, BTRC, PLXNA4, SH3KBP1, INHBB, NR1H3, ABCD1, DEFB132, HLA-DMA, SLC66A3, SRPX, VENTX,
ARHGEF15, ITIH5, VSIG4, GIMAP7, PAK2, TMEM35B, NMT2, TINF2, IFNAR2, GIMAP8, WDR81, ZBED3, CEBPA, ADAMTS15, ANGPTL2, STEAP4, MCUB, ALDH16A1, TSPAN14, MIR3667HG, BIN3, SPAAR, ATP5IF1, MCMBP, ERAP1,
EBF3, KLB, TMEM106A, IFNGR1, NFKB1, PTGER3, WNT11, MS4A4E, TOM1L2, USP18, ARHGAP17, GNS, ADCY3, PEX11A, ZNFX1, RILPL2, ZNF117, DOK1, AVPR2, SRPX2, TANK, RAMP2, GIMAP5, GSN, TNMD,
CXorf38, NPR1, FCGRT, LINC00989, SWAP70, TGFBR2, HTRA2, PTPA, SCRN2, HIPK3, USP46, KHDC1, EVI5L, LAIR1, RAI2, FAM110D, PRKCD, AFAP1L1, IRAK3, SAMD12, ASPH, STOX2, ABHD5, TMEM273, CDC42EP2,
ELF1, ATAT1, CALHM2, RALGPS1, RFLNB, WASHC4, MGAT1, TSKU, MBD2, SNORA52, BTNL9, TRPV2, ARV1, ECHDC1, MAP3K3, SDCBP, IL27RA, PEX19, CACNA2D4, ADAP2, ZNF366, DENND3, MAP1LC3C, KIF21A, GABRE,
CBLB, IRF2, HDAC11, APOL4, PHLDA3, ADCY4, OTUD6B-AS1, NAP1L4, EML3, ROCK2, CDKN1C, MAGEF1, TIMP3, TAF8, FAM124B, CSTPP1, NAPEPLD, CLCN3, VAMP5, SEC11A, CEBPB, ROBO4, GPR34, STOM, CARD8
